# cell fate commitment involved in pattern specification

Organism: Drosophila melanogaster
Source: Gene Ontology annotations
Aspect: biological process
Evidence codes: IMP mutant phenotype

The commitment of cells to specific cell fates and their capacity to differentiate into particular kinds of cells within a field of cells that will exhibit a certain pattern of differentiation. Positional information is established through protein signals that emanate from a localized source within a developmental field resulting in specification of a cell type. Those signals are then interpreted in a cell-autonomous manner resulting in the determination of the cell type.

Genes annotated directly (2):
- dlg1 (discs large 1): involved in, IMP PMID:19948068
- scrib (scribble): involved in, IMP PMID:19948068

Further genes annotated to more specific terms (34):
- abd-A (abdominal A)
- amos (absent MD neurons and olfactory sensilla)
- ara (araucan)
- ato (atonal)
- BobA (Brother of Bearded A)
- cato (cousin of atonal)
- chm (chameau)
- CtBP (C-terminal Binding Protein)
- Cul5 (Cullin 5)
- E(spl)m8-HLH (Enhancer of split m8, helix-loop-helix)
- EcR (Ecdysone receptor)
- Egfr (Epidermal growth factor receptor)
- fz (frizzled)
- H (Hairless)
- klu (klumpfuss)
- l(2)gl (lethal (2) giant larvae)
- lz (lozenge)
- msk (moleskin)
- N (Notch)
- neur (neuralized)
- nuf (nuclear fallout)
- numb (numb)
- phyl (phyllopod)
- Rab11 (Rab11)
- rho (rhomboid)
- salm (spalt major)
- sens (senseless)
- Su(H) (Suppressor of Hairless)
- Tom (Twin of m4)
- tup (tailup)
- Ubx (Ultrabithorax)
- uif (uninflatable)
- vn (vein)
- wg (wingless)

Identifier: GO:0060581
Parent terms: is a cell fate commitment; part of pattern specification process
Child terms with annotated genes: dorsal vessel aortic cell fate commitment (1); dorsal vessel heart proper cell fate commitment (2); cell fate specification involved in pattern specification (8); cell fate determination involved in pattern specification (23)
